MAP2K3 (mitogen-activated protein kinase kinase 3)
Homo sapiens, PTMsigDB

Category: kinase substrate sites from in vitro kinase-to-phosphosite screens

Substrates and sites (14):
- WAC (WW domain containing adaptor with coiled-coil): S422
- MAP3K3 (mitogen-activated protein kinase kinase kinase 3): S337
- CCDC86 (coiled-coil domain containing 86): S91
- PRP4K (pre-mRNA processing factor kinase PRP4K): S580
- FADD (Fas associated via death domain): S194
- ZRANB2 (zinc finger RANBP2-type containing 2): S310
- FOXK1 (forkhead box K1): S445
- TRAFD1 (TRAF-type zinc finger domain containing 1): S326
- PPP1R12A (protein phosphatase 1 regulatory subunit 12A): T637
- CHAF1B (chromatin assembly factor 1 subunit B): S410
- LARP1 (La ribonucleoprotein 1, translational regulator): S554
- SRRM2 (serine/arginine repetitive matrix 2): S1648
- HNRNPU (heterogeneous nuclear ribonucleoprotein U): S252
- GPS1 (G protein pathway suppressor 1): S464
